# Retinoic acid

Organism: Homo sapiens
Source: DSigDB
Evidence: approved drug, PubChem bioassay activity

Targets (45):
- ABCB1 (ATP binding cassette subfamily B member 1)
- ADORA3 (adenosine A3 receptor): IC50 5.275 uM
- AHR (aryl hydrocarbon receptor)
- AR (androgen receptor)
- ATAD5 (ATPase family AAA domain containing 5): ATAD5 Potency (uM) 38.61 uM
- CFTR (CF transmembrane conductance regulator)
- CYP2C9 (cytochrome P450 family 2 subfamily C member 9)
- DUSP1 (dual specificity phosphatase 1)
- ESR1 (estrogen receptor 1): Potency 0.077 uM; ER Potency (uM) 0.118832 uM; ER Potency (uM) 0.126872 uM; Potency 0.3349 uM
- ESRRA (estrogen related receptor alpha)
- ESRRB (estrogen related receptor beta)
- ESRRG (estrogen related receptor gamma)
- HIF1A (hypoxia inducible factor 1 subunit alpha): Potency 0.2512 uM
- HNF4A (hepatocyte nuclear factor 4 alpha)
- HSPB1 (heat shock protein family B (small) member 1): Ratio Potency (uM) 59.2586 uM
- HTR2B (5-hydroxytryptamine receptor 2B): IC50 0.358 uM
- KAT2A (lysine acetyltransferase 2A): Potency 31.6228 uM
- MAPK1 (mitogen-activated protein kinase 1): IC50 0.576 uM
- NFE2L2 (NFE2 like bZIP transcription factor 2): Potency 54.4827 uM
- NR0B1 (nuclear receptor subfamily 0 group B member 1)
- NR1H2 (nuclear receptor subfamily 1 group H member 2)
- NR1H3 (nuclear receptor subfamily 1 group H member 3)
- NR1H4 (nuclear receptor subfamily 1 group H member 4): Ratio Potency (uM) 28.7233 uM; Potency 38.8524 uM; Ratio Potency (uM) 38.8524 uM; Potency 49.0381 uM
- NR1I2 (nuclear receptor subfamily 1 group I member 2): Potency 25.1189 uM; Potency 39.8107 uM
- NR1I3 (nuclear receptor subfamily 1 group I member 3)
- NR2C1 (nuclear receptor subfamily 2 group C member 1)
- NR2F6 (nuclear receptor subfamily 2 group F member 6)
- NR3C1 (nuclear receptor subfamily 3 group C member 1): Potency 54.8805 uM
- NR3C2 (nuclear receptor subfamily 3 group C member 2)
- NR4A1 (nuclear receptor subfamily 4 group A member 1)
- NR4A2 (nuclear receptor subfamily 4 group A member 2)
- NR5A1 (nuclear receptor subfamily 5 group A member 1)
- NR5A2 (nuclear receptor subfamily 5 group A member 2)
- PPARD (peroxisome proliferator activated receptor delta): Ratio Potency (uM) 2.87233 uM
- PPARG (peroxisome proliferator activated receptor gamma): Ratio Potency (uM) 0.254733 uM; Ratio Potency (uM) 0.334093 uM; Potency 0.5354 uM; Ratio Potency (uM) 0.556323 uM
- PTGER2 (prostaglandin E receptor 2)
- RARA (retinoic acid receptor alpha): Ki 0.0001 uM; Kd 0.0023 uM; EC50 0.005 uM; Kd 0.014 uM
- RARB (retinoic acid receptor beta): Kd 0.0004 uM; EC50 0.0015 uM; Kd 0.011 uM; EC50 0.012 uM
- RARG (retinoic acid receptor gamma): Kd 0.0002 uM; EC50 0.0002 uM; Kd 0.0003 uM; EC50 0.0005 uM
- RXRA (retinoid X receptor alpha): Kd 0.053 uM; Potency 0.1259 uM; EC50 0.9 uM; EC50 1.015 uM
- RXRB (retinoid X receptor beta): EC50 1.4 uM
- RXRG (retinoid X receptor gamma): Kd 0.306 uM; EC50 1.1 uM
- THRA (thyroid hormone receptor alpha)
- USP1 (ubiquitin specific peptidase 1): Potency 79.4328 uM
- VDR (vitamin D receptor): Potency 44.6684 uM; Potency 50.1187 uM
